Organism: Homo sapiens
Source: Enrichr library Virus-Host PPI P-HIPSTer 2020
Set type: human proteins that interact, or are predicted to interact, with a virus or viral protein
Resource: http://phipster.org/

Genes (26):
- YWHAG (tyrosine 3-monooxygenase/tryptophan 5-monooxygenase activation protein gamma)
- ITGA4 (integrin subunit alpha 4)
- CD55 (CD55 molecule (Cromer blood group))
- YWHAZ (tyrosine 3-monooxygenase/tryptophan 5-monooxygenase activation protein zeta)
- VCAM1 (vascular cell adhesion molecule 1)
- ELAVL1 (ELAV like RNA binding protein 1)
- CD46 (CD46 molecule)
- FN1 (fibronectin 1)
- YWHAE (tyrosine 3-monooxygenase/tryptophan 5-monooxygenase activation protein epsilon)
- SELP (selectin P)
- YWHAB (tyrosine 3-monooxygenase/tryptophan 5-monooxygenase activation protein beta)
- NPM1 (nucleophosmin 1)
- SFN (stratifin)
- YWHAQ (tyrosine 3-monooxygenase/tryptophan 5-monooxygenase activation protein theta)
- YWHAH (tyrosine 3-monooxygenase/tryptophan 5-monooxygenase activation protein eta)
- BRCA1 (BRCA1 DNA repair associated)
- BAG3 (BAG cochaperone 3)
- STAT1 (signal transducer and activator of transcription 1)
- SVEP1 (sushi, von Willebrand factor type A, EGF and pentraxin domain containing 1)
- STAT3 (signal transducer and activator of transcription 3)
- SRC (SRC proto-oncogene, non-receptor tyrosine kinase)
- APP (amyloid beta precursor protein)
- ICAM1 (intercellular adhesion molecule 1)
- CSNK2A1 (casein kinase 2 alpha 1)
- CSMD3 (CUB and Sushi multiple domains 3)
- GRB2 (growth factor receptor bound protein 2)

Gene list: Human rhinovirus A94 1B
